Organism: Drosophila melanogaster
Source: FlyEnrichr library GO Biological Process GeneRIF Predicted zscore
Set type: genes predicted for the term from their co-expression with genes already linked to it

Genes (9):
Akap200 BubR1 Chro dx Lam nito Polr2A pzg Src42A

Gene set: embryonic digestive tract development (GO:0048566)
